Organism: Macaca mulatta
Source: Gene Ontology annotations
Aspect: biological process
Evidence codes: IEA electronic annotation

Genes annotated directly (1):
- KRT13 (keratin 13): involved in, IEA

Further genes annotated to more specific terms (10):
- A0A5F7ZAL9
- SESN2 (sestrin 2)
- DNAJC3 (DnaJ heat shock protein family (Hsp40) member C3)
- NCK1 (NCK adaptor protein 1)
- PPP1R15A (protein phosphatase 1 regulatory subunit 15A)
- DDX3X (DEAD-box helicase 3 X-linked)
- NCK2 (NCK adaptor protein 2)
- EIF2S1 (eukaryotic translation initiation factor 2 subunit alpha)
- ANG (angiogenin)
- EIF4G1 (eukaryotic translation initiation factor 4 gamma 1)

GO term: regulation of translation in response to stress
Modulation of the frequency, rate or extent of translation as a result of a stimulus indicating the organism is under stress. The stress is usually, but not necessarily, exogenous (e.g. temperature, humidity, ionizing radiation).
Identifier: GO:0043555
Synonyms: translational stress response
Parent terms: is a regulation of translation; part of cellular response to stress
Child terms with annotated genes: negative regulation of translation in response to stress (4); positive regulation of translation in response to stress (5); regulation of translation in response to endoplasmic reticulum stress (8); regulation of translational initiation in response to stress (4)
